CHLORAMPHENICOL
Homo sapiens, Harmonizome dataset DGIdb Drug Targets 2026

An organochlorine compound that is dichloro-substituted acetamide containing a nitrobenzene ring, an amide bond and two alcohol functions. (Chemical Entities of Biological Interest Ontology, CHEBI_17698)

Link: https://dgidb.org/results?searchType=drug&searchTerms=CHLORAMPHENICOL
Set type: drug
Association: protein-drug associations by data aggregation and curation
Measurement: association by data aggregation

Genes (7):
- TAS2R41 (taste 2 receptor member 41)
- TAS2R8 (taste 2 receptor member 8)
- HMGB1 (high mobility group box 1)
- MRPL36 (mitochondrial ribosomal protein L36)
- RPSA (ribosomal protein SA)
- ALDH1A1 (aldehyde dehydrogenase 1 family member A1)
- CYP3A4 (cytochrome P450 family 3 subfamily A member 4)
